Phenotype: resistance to chemicals: decreased (latrunculin A)
Species: Saccharomyces cerevisiae S288C
Database: Saccharomyces Genome Database phenotype annotations
Parent terms: is a resistance to chemicals: decreased

Genes whose perturbation gives this phenotype (132):
- PTC7 (type 2C protein phosphatase PTC7): null, classical genetics, Indicative of role in actin filament formation PMID:19564484
- HEM3 (hydroxymethylbilane synthase): null, heterozygous diploid, systematic mutation set PMID:24360837
- MED1 (Med1p): null, homozygous diploid, systematic mutation set PMID:24360837
- YML094C-A: null, homozygous diploid, systematic mutation set PMID:24360837
- RXT2 (Rxt2p): null, heterozygous diploid, systematic mutation set PMID:24360837
- PPM1 (leucine carboxy methyltransferase): null, homozygous diploid, systematic mutation set PMID:24360837
- AIP5 (Aip5p): null, homozygous diploid, systematic mutation set PMID:24360837
- ELO2 (fatty acid elongase ELO2): null, homozygous diploid, systematic mutation set PMID:24360837
- IML2 (Iml2p): null, heterozygous diploid, systematic mutation set PMID:24360837
- CCT4 (chaperonin-containing T-complex subunit CCT4): null, heterozygous diploid, systematic mutation set PMID:24360837
- PBP1 (Pbp1p): null, homozygous diploid, systematic mutation set PMID:24360837
- YGL074C: null, heterozygous diploid, systematic mutation set PMID:24360837
- ARL1 (Arf family GTPase ARL1): null, homozygous diploid, systematic mutation set PMID:24360837
- PTR2 (Ptr2p): null, homozygous diploid, systematic mutation set PMID:24360837
- BBC1 (Bbc1p): null, homozygous diploid, systematic mutation set PMID:24360837
- APM3 (Apm3p): null, homozygous diploid, systematic mutation set PMID:24360837
- DIT1 (Dit1p): null, systematic mutation set, increased sensitivity to concentrations of Lat-A that preferentially result in actin cable loss with PMID:35577788
- RPB11 (DNA-directed RNA polymerase II core subunit RPB11): null, heterozygous diploid, systematic mutation set PMID:24360837
- PAC2 (Pac2p): null, heterozygous diploid, systematic mutation set PMID:24360837
- CCM1 (Ccm1p): null, homozygous diploid, systematic mutation set PMID:24360837
- MED4 (Med4p): null, heterozygous diploid, systematic mutation set PMID:24360837
- APL5 (Apl5p): null, homozygous diploid, systematic mutation set PMID:24360837
- RPL34A (60S ribosomal protein eL34 RPL34A): null, systematic mutation set, increased sensitivity to concentrations of Lat-A that preferentially result in actin cable loss with PMID:35577788
- FCP1 (protein serine/threonine phosphatase): null, heterozygous diploid, systematic mutation set PMID:24360837
- MIG2 (Mig2p): null, heterozygous diploid, systematic mutation set PMID:24360837
- CYB5 (Cyb5p): null, homozygous diploid, systematic mutation set PMID:24360837
- REF2 (RNA-processing protein REF2): null, homozygous diploid, systematic mutation set PMID:24360837
- MED7 (mediator complex subunit MED7): null, heterozygous diploid, systematic mutation set PMID:24360837
- TRM1 (tRNA (guanine26-N2)-dimethyltransferase): null, homozygous diploid, systematic mutation set PMID:24360837
- DBF4 (protein serine/threonine kinase activating protein DBF4): null, heterozygous diploid, systematic mutation set PMID:24360837
- SKI8 (SKI complex subunit WD repeat protein SKI8): null, systematic mutation set, increased sensitivity to concentrations of Lat-A that preferentially result in actin cable loss with PMID:35577788
- PLC1 (phosphatidylinositol phospholipase C): null, homozygous diploid, systematic mutation set PMID:24360837
- YOR366W: null, heterozygous diploid, systematic mutation set PMID:24360837
- ARO1 (pentafunctional protein ARO1p): null, systematic mutation set, increased sensitivity to concentrations of Lat-A that preferentially result in actin cable loss with PMID:35577788
- PDR1 (drug-responsive transcription factor PDR1): null, heterozygous diploid, systematic mutation set PMID:24360837
- GCD10 (tRNA 1-methyladenosine methyltransferase subunit GCD10): null, heterozygous diploid, systematic mutation set PMID:24360837
- SLA2 (Sla2p): null, classical genetics, permissive temperature (25°C) PMID:9128251
- TAF5 (chromatin modification protein): null, heterozygous diploid, systematic mutation set PMID:24360837
- DEP1 (Rpd3L histone deacetylase complex subunit DEP1): null, homozygous diploid, systematic mutation set PMID:24360837
- MSH6 (mismatch repair ATPase MSH6): null, systematic mutation set, increased sensitivity to concentrations of Lat-A that preferentially result in actin cable loss with PMID:35577788
- YDR467C: null, heterozygous diploid, systematic mutation set PMID:24360837
- NEL1 (GTPase-activating protein NEL1): null, heterozygous diploid, systematic mutation set PMID:24360837
- MAK10 (Mak10p): null, homozygous diploid, systematic mutation set PMID:24360837
- AAN1 (Aan1p): null, systematic mutation set, increased sensitivity to concentrations of Lat-A that preferentially result in actin cable loss with PMID:35577788
- CAP2 (F-actin-capping protein subunit beta): null, heterozygous diploid, systematic mutation set PMID:24360837
- LSM6 (U4/U6-U5 snRNP complex subunit LSM6): null, systematic mutation set, increased sensitivity to concentrations of Lat-A that preferentially result in actin cable loss with PMID:35577788
- GRE3 (trifunctional aldehyde reductase/xylose reductase/glucose 1-dehydrogenase (NADP(+))): null, homozygous diploid, systematic mutation set PMID:24360837
- ELF1 (Elf1p): null, heterozygous diploid, systematic mutation set PMID:24360837
- YOR345C: null, heterozygous diploid, systematic mutation set PMID:24360837
- BNI4 (Bni4p): null, homozygous diploid, systematic mutation set PMID:24360837
- LSM4 (U6 snRNA complex subunit LSM4): null, heterozygous diploid, systematic mutation set PMID:24360837
- HDA2 (Hda2p): null, homozygous diploid, systematic mutation set PMID:24360837
- CHS7 (Chs7p): null, homozygous diploid, systematic mutation set PMID:24360837
- CCT5 (chaperonin-containing T-complex subunit CCT5): null, heterozygous diploid, systematic mutation set PMID:24360837
- PAT1 (deadenylation-dependent mRNA-decapping factor PAT1): null, heterozygous diploid, systematic mutation set PMID:24360837
- SEC8 (exocyst subunit SEC8): null, heterozygous diploid, systematic mutation set PMID:24360837
- PUF4 (Puf4p): null, heterozygous diploid, systematic mutation set PMID:24360837
- RGP1 (Rgp1p): null, systematic mutation set, increased sensitivity to concentrations of Lat-A that preferentially result in actin cable loss with PMID:35577788
- YDR271C: null, heterozygous diploid, systematic mutation set PMID:24360837
- IRE1 (bifunctional endoribonuclease/protein kinase IRE1): null, homozygous diploid, systematic mutation set PMID:24360837
- IXR1 (DNA-binding transcription repressor IXR1): null, systematic mutation set, increased sensitivity to concentrations of Lat-A that preferentially result in actin cable loss with PMID:35577788
- SEC4 (Rab family GTPase SEC4): null, heterozygous diploid, systematic mutation set PMID:24360837
- YPP1 (Ypp1p): null, heterozygous diploid, systematic mutation set PMID:24360837
- SNO4 (glutathione-independent methylglyoxalase family protein): null, systematic mutation set, increased sensitivity to concentrations of Lat-A that preferentially result in actin cable loss with PMID:35577788
- YJL009W: null, heterozygous diploid, systematic mutation set PMID:24360837
- SIT4 (type 2A-related serine/threonine-protein phosphatase SIT4): conditional, classical genetics, permissive temperature (25°C) PMID:18357452
- CCT2 (chaperonin-containing T-complex subunit CCT2): null, heterozygous diploid, systematic mutation set PMID:24360837
- MLH3 (mismatch repair protein MLH3): null, heterozygous diploid, systematic mutation set PMID:24360837
- SLM1 (phosphatidylinositol 4,5-bisphosphate-binding protein): null, homozygous diploid, systematic mutation set PMID:24360837
- SRB5 (Srb5p): null, heterozygous diploid, systematic mutation set PMID:24360837
- YHR022C (uncharacterized protein): null, systematic mutation set, increased sensitivity to concentrations of Lat-A that preferentially result in actin cable loss with PMID:35577788
- BEM4 (Bem4p): null, homozygous diploid, systematic mutation set PMID:24360837
- TUB1 (alpha-tubulin TUB1): null, heterozygous diploid, systematic mutation set PMID:24360837
- CDC39 (CCR4-NOT core subunit CDC39): null, heterozygous diploid, systematic mutation set PMID:24360837
- SNC2 (SNAP receptor SNC2): null, homozygous diploid, systematic mutation set PMID:24360837
- YOR131C (putative haloacid dehalogenase-like hydrolase): null, heterozygous diploid, systematic mutation set PMID:24360837
- TPS1 (alpha,alpha-trehalose-phosphate synthase (UDP-forming) TPS1): null, heterozygous diploid, systematic mutation set PMID:24360837
- ALG12 (dolichyl-P-Man:Man(7)GlcNAc(2)-PP-dolichol alpha-1,6-mannosyltransferase): null, heterozygous diploid, systematic mutation set PMID:24360837
- BNR1 (formin BNR1): null, heterozygous diploid, systematic mutation set PMID:24360837; null, homozygous diploid, systematic mutation set PMID:24360837
- FAR10 (Far10p): null, systematic mutation set, increased sensitivity to concentrations of Lat-A that preferentially result in actin cable loss with PMID:35577788
- CCW22 (pseudo): null, systematic mutation set, increased sensitivity to concentrations of Lat-A that preferentially result in actin cable loss with PMID:35577788
- TCP1 (chaperonin-containing T-complex alpha subunit TCP1): null, heterozygous diploid, systematic mutation set PMID:24360837
- TAF14 (TATA-binding protein-associated factor TAF14): null, heterozygous diploid, systematic mutation set PMID:24360837
- MIH1 (putative tyrosine protein phosphatase MIH1): null, heterozygous diploid, systematic mutation set PMID:24360837
- CHS3 (chitin synthase CHS3): null, homozygous diploid, systematic mutation set PMID:24360837
- TDA2 (Tda2p): null, homozygous diploid, systematic mutation set PMID:24360837; null, classical genetics, increased halo-shaped zone of growth inhibition, possibly the result of decreased levels of free act PMID:29467252
- CAP1 (Cap1p): null, homozygous diploid, systematic mutation set PMID:24360837; null, classical genetics, increased halo-shaped zone of growth inhibition, possibly the result of decreased levels of free act PMID:29467252
- CCT3 (chaperonin-containing T-complex subunit CCT3): null, heterozygous diploid, systematic mutation set PMID:24360837
- HDA3 (Hda3p): null, homozygous diploid, systematic mutation set PMID:24360837
- CSF1 (Csf1p): null, homozygous diploid, systematic mutation set PMID:24360837
- WHI3 (mRNA-binding protein WHI3): null, heterozygous diploid, systematic mutation set PMID:24360837
- SSN2 (Ssn2p): null, homozygous diploid, systematic mutation set PMID:24360837
- CCR4 (CCR4-NOT core exoribonuclease subunit CCR4): null, heterozygous diploid, systematic mutation set PMID:24360837; null, homozygous diploid, systematic mutation set PMID:24360837
- SIN3 (transcriptional regulator SIN3): null, homozygous diploid, systematic mutation set PMID:24360837
- YNL190W (uncharacterized protein): null, heterozygous diploid, systematic mutation set PMID:24360837
- SAP30 (Sap30p): null, homozygous diploid, systematic mutation set PMID:24360837
- YDR290W: null, homozygous diploid, systematic mutation set PMID:24360837
- ATG17 (protein kinase regulatory subunit ATG17): null, homozygous diploid, systematic mutation set PMID:24360837
- SCP1 (Scp1p): null, classical genetics PMID:12868959
- YDR442W: null, homozygous diploid, systematic mutation set PMID:24360837
- YDR187C: null, heterozygous diploid, systematic mutation set PMID:24360837
- YNL235C: null, heterozygous diploid, systematic mutation set PMID:24360837
- YLR230W: null, heterozygous diploid, systematic mutation set PMID:24360837
- TAF6 (TATA-binding protein-associated factor TAF6): null, heterozygous diploid, systematic mutation set PMID:24360837
- NUP188 (Nup188p): null, homozygous diploid, systematic mutation set PMID:24360837
- YOR333C: null, heterozygous diploid, systematic mutation set PMID:24360837
- HXT12 (pseudo): null, heterozygous diploid, systematic mutation set PMID:24360837; null, homozygous diploid, systematic mutation set PMID:24360837
- CHS6 (Chs6p): null, homozygous diploid, systematic mutation set PMID:24360837
- ACT1 (actin): reduction of function, classical genetics PMID:22753406; null, heterozygous diploid, systematic mutation set PMID:24360837
- AIM21 (Aim21p): null, homozygous diploid, systematic mutation set PMID:24360837; null, classical genetics, increased halo-shaped zone of growth inhibition, possibly the result of decreased levels of free act PMID:29467252
- QRI5 (mitochondrial 37S ribosomal protein mS38 QRI5): null, homozygous diploid, systematic mutation set PMID:24360837
- SWF1 (palmitoyltransferase SWF1): null, classical genetics PMID:18701706; null, systematic mutation set, increased sensitivity to concentrations of Lat-A that preferentially result in actin cable loss with PMID:35577788
- YJL086C: null, heterozygous diploid, systematic mutation set PMID:24360837
- UBP13 (ubiquitin-specific protease UBP13): null, heterozygous diploid, systematic mutation set PMID:24360837
- SKT5 (Skt5p): null, homozygous diploid, systematic mutation set PMID:24360837
- RPL37B (60S ribosomal protein eL37 RPL37B): null, homozygous diploid, systematic mutation set PMID:24360837
- RPS0A (40S ribosomal protein uS2 RPS0A): null, homozygous diploid, systematic mutation set PMID:24360837
- ARG3 (ornithine carbamoyltransferase): null, systematic mutation set, increased sensitivity to concentrations of Lat-A that preferentially result in actin cable loss with PMID:35577788
- EXO70 (GTP-Rho binding exocyst subunit EXO70): null, heterozygous diploid, systematic mutation set PMID:24360837
- MOG1 (Ran GTPase-binding protein MOG1): null, homozygous diploid, systematic mutation set PMID:24360837
- SHS1 (septin SHS1): null, homozygous diploid, systematic mutation set PMID:24360837
- SEC6 (SNARE-binding exocyst subunit SEC6): null, heterozygous diploid, systematic mutation set PMID:24360837
- TAF12 (Taf12p): null, heterozygous diploid, systematic mutation set PMID:24360837
- CCT7 (chaperonin-containing T-complex subunit CCT7): null, heterozygous diploid, systematic mutation set PMID:24360837
- SSN3 (cyclin-dependent serine/threonine protein kinase SSN3): null, homozygous diploid, systematic mutation set PMID:24360837
- ROQ1 (Roq1p): null, systematic mutation set, increased sensitivity to concentrations of Lat-A that preferentially result in actin cable loss with PMID:35577788
- CCT6 (chaperonin-containing T-complex subunit CCT6): null, heterozygous diploid, systematic mutation set PMID:24360837
- SAC6 (fimbrin): null, classical genetics PMID:12868959
- SRB8 (Srb8p): null, homozygous diploid, systematic mutation set PMID:24360837
- IDH1 (isocitrate dehydrogenase (NAD(+)) IDH1): null, systematic mutation set, increased sensitivity to concentrations of Lat-A that preferentially result in actin cable loss with PMID:35577788
- ARC35 (Arc35p): conditional, classical genetics, permissive temperature (24°C), two-fold increase in sensitivity based on halo assays PMID:10749918
- BRO1 (Bro1p): null, systematic mutation set, increased sensitivity to concentrations of Lat-A that preferentially result in actin cable loss with PMID:35577788
